protein glutathionylation
Arabidopsis thaliana, Gene Ontology annotations

The protein modification process in which a glutathione molecule is added to a protein amino acid through a disulfide linkage.

Identifier: GO:0010731
Synonyms: protein amino acid glutathionylation
Parent terms: is a protein modification process
Aspect: biological process
Evidence codes: IDA direct assay

Genes annotated directly (6):
- GSTL3 (Glutathione S-transferase family protein): involved in, IDA PMID:20841361
- DHAR2 (dehydroascorbate reductase 2): acts upstream of or within, IDA PMID:12077129
- GSTL1 (glutathione transferase lambda 1): acts upstream of or within, IDA PMID:12077129 | involved in, IDA PMID:20841361
- DHAR1 (dehydroascorbate reductase): acts upstream of or within, IDA PMID:12077129
- GSTL2 (glutathione transferase lambda 2): acts upstream of or within, IDA PMID:12077129 | involved in, IDA PMID:20841361
- DHAR3 (dehydroascorbate reductase 1): acts upstream of or within, IDA PMID:12077129
